Organism: Homo sapiens
Source: Probes & Drugs

Targets (6):
- MMP2 (matrix metallopeptidase 2): biochemical pActivity 7.27
- MMP14 (matrix metallopeptidase 14): biochemical pActivity 6.05
- ADAM17 (ADAM metallopeptidase domain 17): biochemical pActivity 8.66
- MMP9 (matrix metallopeptidase 9): biochemical pActivity 6.01
- MMP13 (matrix metallopeptidase 13): biochemical pActivity 7.27
- MMP1 (matrix metallopeptidase 1): biochemical pActivity 5.48

Compound: PD082025
